Organism: Xenopus tropicalis
Source: Gene Ontology annotations
Aspect: biological process
Evidence codes: IBA biological aspect of ancestor

Genes annotated directly (1):
- siglec15l (sialic acid binding Ig like lectin 15 like): involved in, IBA

Further genes annotated to more specific terms (2):
fbxw7 fbn1

GO term: regulation of osteoclast development
Any process that modulates the frequency, rate or extent of osteoclast development.
Identifier: GO:2001204
Synonyms: regulation of osteoclast cell development
Parent terms: is a regulation of hemopoiesis
Regulates: regulates osteoclast development
Child terms with annotated genes: negative regulation of osteoclast development (2)
